GO term: bis(5'-adenosyl)-hexaphosphatase activity
Species: Drosophila melanogaster
Database: Gene Ontology annotations
Description: Catalysis of the reaction: P1-P6-bis(5'-adenosyl) hexaphosphate + H2O = AMP + adenosine 5'-pentaphosphate.
Identifier: GO:0034431
Synonyms: AP(6)A hydrolase activity; AP-6-A hydrolase activity; AP6A hydrolase activity; diadenosine 5',5'''-P1,P6-hexaphosphate hydrolase activity
Parent terms: is a pyrophosphatase activity
Aspect: molecular function
Evidence codes: IDA direct assay

Genes annotated directly (1):
- Aps (Aps pyrophosphatase): enables, IDA PMID:20394834
